Organism: Homo sapiens
Source: Harmonizome dataset GO Biological Process Annotations 2025
Set type: biological process
Association: gene-biological process associations from curated gene annotations
Measurement: association by literature curation

Genes (9):
FES, CXXC1, AQP3, ALPL, CYP27B1, CDKN2D, SFRP1, CYP24A1, BGLAP

Set: response to vitamin D
Any process that results in a change in state or activity of a cell or an organism (in terms of movement, secretion, enzyme production, gene expression, etc.) as a result of a vitamin D stimulus. (Gene Ontology, GO_0033280)
Link: http://amigo.geneontology.org/amigo/term/GO:0033280
